Organism: Homo sapiens
Source: Harmonizome dataset Pathway Commons Protein-Protein Interactions
Set type: interacting protein
Association: protein-protein associations from low-throughput or high-throughput protein-protein interaction data
Measurement: association by data aggregation

Genes (5):
- PRKACA (protein kinase cAMP-activated catalytic subunit alpha)
- RIMS3 (regulating synaptic membrane exocytosis 3)
- GJA1 (gap junction protein alpha 1)
- MARK1 (microtubule affinity regulating kinase 1)
- AAR2 (AAR2 splicing factor)

Set: GJA5
gap junction protein, alpha 5, 40kDa. This gene is a member of the connexin gene family. The encoded protein is a component of gap junctions, which are composed of arrays of intercellular channels that provide a route for the diffusion of low molecular weight materials from cell to cell. Mutations in this gene may be associated with atrial fibrillation. Alternatively spliced transcript variants encoding the same isoform have been described. [provided by RefSeq, Jul 2008] (NCBI Entrez Gene Database, 2702)
Link: http://www.ncbi.nlm.nih.gov/gene/2702
